microRNA set: NONHSAG025666
Species: Homo sapiens
Database: miEAA, NPInter mature

microRNAs (3):
hsa-miR-140-3p, hsa-miR-382-5p, hsa-miR-455-3p
